# Leukemia_Chiaretti04_314genes

Organism: Homo sapiens
Source: GeneSigDB
Tissue: Leukemia
Study organism: Human
Platform: affy_HG-U95Av2
Source paper: PMID 14684422, TableS11

Table S1. 313 genes selected by non-specific filtering criteria as described in statistical methods

Genes (280):
ABCB1, AC003102.1, AC010627.1, ACSL1, ACTA1, ADGRE5, ADH5, AE000661.11, AE000661.28, AHNAK, AHR, AJAP1, AL928654.7, ALAS2, ALCAM, ALDH1A2, ALOX5, ANXA1, ANXA5, AQP3, ARF6, ARHGEF10, ARID5A, ARID5B, ARL4C,
ARMCX2, ATF3, ATP11B, ATP9A, BCL6, BHLHE40, BIRC3, BMAL1, BUB1B, CASP8, CAT, CCL3L1, CCL5, CCND2, CD1A, CD1B, CD1D, CD1E, CD2, CD200, CD44, CD52, CD69, CD8A, CDC42,
CDC7, CDK17, CDKN1B, CDKN2C, CEBPB, CFHR1, CHI3L2, CHRNA7, CLEC11A, CLEC2B, CLIC4, CR2, CRADD, CTBP2, CTD-2314B22.3, CTSH, CUL1, CXADR, CXCL2, CXCL3, CXCL8, DDIT4, DDX3Y, DEFA3, DENND5A,
DNTT, DRAP1, DUSP1, DUSP2, DUSP3, DUSP6, DYNLT1, E2F5, EMP3, EPHB6, ETS2, ETV5, FAM30A, FAT1, FGFR1, FHL1, FLT3, FOS, FOSB, FRMD4B, FTO, FXYD2, FYB1, G0S2, G6PD,
GAB2, GABPB1, GAS2, GCH1, GOLGA8A, GUCY1A1, H1-0, H2AC19, H2AC6, H2BC11, H2BC13, H4C3, HBA1, HBD, HBG2, HES1, HHEX, HLA-DPB1, HLA-DRB1, HLA-F, HMGXB4, HNRNPDL, HOPX, HOXA10, HOXA5,
HPGD, HSPA1B, ID1, ID2, ID3, IDS, IFI30, IFI44, IFI44L, IFRD1, IGFBP7, IGHG4, IGHV1-2, IGLL1, IL12A, IL4R, IL6ST, IL7R, IRAG2, IRF5, IRF7, ISG20, ITGA6, ITK, ITM2A,
ITPR3, JARID2, JCHAIN, KBTBD11, KLF10, KLRB1, KRT1, LAPTM4B, LAT, LDLR, LGALS1, LMO2, LMO4, LYN, LYZ, MAF, MAL, MBOAT2, MDFIC, MEF2A, MELK, MINPP1, MLC1, MN1, MPO,
MSMO1, MTMR6, MX1, MYC, NCF4, NFIL3, NFKBIE, NID2, NKTR, NOTCH3, NPTX2, PALLD, PBX3, PCDH9, PDLIM1, PF4, PIM2, PLAGL1, PLIN2, PLK2, PMAIP1, PPBP, PPP1R16B, PRDM2, PRDX2,
PSPH, PTGER4, PTPRE, PTTG1IP, QKI, RACK1, RALGAPA1, RAP2B, RAPGEF2, RASGRP1, RB1CC1, RCBTB2, RGS1, RGS2, RNF144A, RORA, RP1-170O19.21, RSBN1, RUNX3, RYBP, S100A10, S100A4, S100A8, S100A9, SAP30,
SCG2, SEC31B, SECISBP2L, SELENBP1, SELL, SERPINE2, SFPQ, SIK1, SKAP2, SLAMF1, SLC2A3, SLC35D1, SOCS2, SPINK2, SPOCK2, SPON1, SPRY2, SRGN, SRPK2, ST18, ST3GAL1, STAM, STAT1, STK17B, SWAP70,
TAF6L, TAP1, TAPBPL, TENM1, TES, TFPI, TIPARP, TLE4, TMSB15A, TMT1A, TOB1, TRBC2, TRGC2, TRH, TRIB2, TRIM22, TSC22D3, TSHR, TSPYL2, TTK, TTTY15, TUBB2A, UBE2E3, UGCG, USP1,
WASF1, XIST, XK, YBX3, ZBTB16
